microRNA set: positive regulation of miRNA transcription (GO:1902895)
Species: Rattus norvegicus
Database: miEAA, GO Annotations indirect mature

microRNAs (29):
rno-miR-145-5p rno-miR-133a-5p rno-miR-18a-5p rno-miR-30a-5p rno-miR-132-3p rno-miR-19b-3p rno-miR-34a-5p rno-miR-29a-3p rno-miR-212-3p rno-miR-206-3p rno-miR-208b-3p rno-miR-30c-5p rno-miR-200a-3p rno-miR-103-3p rno-miR-27a-5p rno-miR-17-5p rno-miR-135a-5p rno-miR-146b-5p rno-miR-21-5p rno-let-7a-5p rno-miR-124-3p rno-miR-146a-5p rno-miR-107-3p rno-miR-181a-5p rno-miR-98-5p
rno-miR-31a-5p rno-miR-433-3p rno-miR-9a-5p rno-miR-30b-5p
